# guanine salvage (GO:0006178)

Organism: Homo sapiens
Source: miEAA, GO Annotations indirect mature

microRNAs (50):
hsa-miR-548av-5p hsa-miR-548k hsa-miR-19b-3p hsa-miR-548ab hsa-miR-301a-3p hsa-miR-548b-5p hsa-miR-548h-5p hsa-miR-301b-3p hsa-miR-576-5p hsa-miR-548w hsa-miR-548au-5p hsa-miR-103a-3p hsa-miR-4671-3p hsa-miR-130b-3p hsa-miR-559 hsa-miR-548l hsa-miR-548as-5p hsa-miR-34a-5p hsa-miR-548y hsa-miR-130a-3p hsa-miR-548c-5p hsa-miR-651-5p hsa-miR-548ad-5p hsa-miR-4282 hsa-miR-548ap-5p
hsa-miR-548j-5p hsa-miR-454-3p hsa-miR-548i hsa-miR-4263 hsa-miR-548ay-5p hsa-miR-193b-3p hsa-miR-4799-5p hsa-miR-548o-5p hsa-miR-3666 hsa-miR-8054 hsa-miR-4744 hsa-miR-548ae-5p hsa-miR-19a-3p hsa-miR-548bb-5p hsa-miR-4295 hsa-miR-548aq-5p hsa-miR-548d-5p hsa-miR-30c-5p hsa-miR-577 hsa-miR-548ak hsa-miR-548a-5p hsa-miR-548ar-5p hsa-miR-107 hsa-miR-4509 hsa-miR-548am-5p
